Organism: Xenopus laevis
Source: Gene Ontology annotations
Aspect: molecular function
Evidence codes: IEA electronic annotation; ISA sequence alignment

Genes annotated directly (1):
- fkbp1a.L (FKBP prolyl isomerase 1A L homeolog): enables, IEA; ISA PMID:11341768

Genes annotated directly: enables, IEA (47):
aip.L aipl1.L aipl1.S cwc27.S fkbp10.L fkbp10.S fkbp11.L fkbp11.S fkbp14.L fkbp15.L fkbp1a.S fkbp1b.L fkbp1b.S fkbp2.L fkbp2.S fkbp3.L fkbp4.L fkbp4.S fkbp6.L fkbp7.L fkbp8.L fkbp9.L fkbp9.S nktr.L nktr.S
pin1.L pin1.S pin4.L ppia.L ppia.S ppib.L ppib.S ppic.L ppid.S ppie.L ppif.L ppig.L ppig.S ppih.L ppil1.L ppil2.S ppil3.S ppil4.S ppil6.S ppwd1.L ppwd1.S ptpa.L

GO term: peptidyl-prolyl cis-trans isomerase activity
Catalysis of the reaction: peptidyl-proline (omega=180) = peptidyl-proline (omega=0).
Identifier: GO:0003755
Synonyms: cis-trans proline isomerase activity
Parent terms: is a cis-trans isomerase activity; is a catalytic activity, acting on a protein
